WEE1 (WEE1 G2 checkpoint kinase)
Homo sapiens, KEA3, STRING.bind library

Content: physical partners from STRING

Interacting proteins (11):
- CABLES1 (Cdk5 and Abl enzyme substrate 1)
- CDC14A (cell division cycle 14A)
- MAPK8 (mitogen-activated protein kinase 8)
- FLNA (filamin A)
- CDK2 (cyclin dependent kinase 2)
- WEE2 (WEE2 oocyte meiosis inhibiting kinase)
- YWHAB (tyrosine 3-monooxygenase/tryptophan 5-monooxygenase activation protein beta)
- ZAR1L (zygote arrest 1 like)
- RACK1 (receptor for activated C kinase 1)
- ELAVL1 (ELAV like RNA binding protein 1)
- CSNK1A1 (casein kinase 1 alpha 1)
